# urocanase deficiency

Organism: Mus musculus
Source: Alliance of Genome Resources disease annotations
Evidence codes: IEA electronic annotation

A histidine metabolism disease characterized by urocanic aciduria and other variable manifestations including intellectual disability and intermittent ataxia that has material basis in mutation homozygous or compound heterozygous in the UROC1 gene on chromosome 3q21.3.

Associated genes (1):
- Uroc1 (urocanase domain containing 1): implicated via orthology, IEA based on UROC1 (Hsa)

Identifier: DOID:0112180
Synonyms: encephalopathy due to urocanase deficiency; high urine urocanic acid levels; urocanate hydratase deficiency; urocanic aciduria; UROCD
Parent terms: is a autosomal recessive disease; is a histidine metabolism disease
